Signature: HeadandNeck_Sok03_57genes
Species: Homo sapiens
Database: GeneSigDB
Description: Table 3a. Gene Descriptions of HNSCCA(head and neck squamous cell carcinomas)-related genes with P<.001 Extracellular
Tissue: Head and Neck Cancer
Study organism: Human
Platform: affy_HG-U95A
Source paper: PMID 12874079, Table3a1

Genes (52):
- POSTN (periostin)
- CLEC3B (C-type lectin domain family 3 member B)
- COL5A2 (collagen type V alpha 2 chain)
- KRT4 (keratin 4)
- DPT (dermatopontin)
- LAMC2 (laminin subunit gamma 2)
- SERPINB1 (serpin family B member 1)
- SPARCL1 (SPARC like 1)
- CCL20 (C-C motif chemokine ligand 20)
- CCL2 (C-C motif chemokine ligand 2)
- MMP11 (matrix metallopeptidase 11)
- TGM1 (transglutaminase 1)
- MFAP2 (microfibril associated protein 2)
- MMP9 (matrix metallopeptidase 9)
- FGL2 (fibrinogen like 2)
- EVPL (envoplakin)
- MMP1 (matrix metallopeptidase 1)
- LMO2 (LIM domain only 2)
- CFH (complement factor H)
- MYOC (myocilin)
- CEACAM1 (CEA cell adhesion molecule 1)
- PTHLH (parathyroid hormone like hormone)
- FKBPL (FKBP prolyl isomerase like)
- CFHR1 (complement factor H related 1)
- PPL (periplakin)
- KRT13 (keratin 13)
- SPP1 (secreted phosphoprotein 1)
- AGRN (agrin)
- ECM1 (extracellular matrix protein 1)
- CLU (clusterin)
- TGM3 (transglutaminase 3)
- PLAU (plasminogen activator, urokinase)
- NHERF1 (NHERF family PDZ scaffold protein 1)
- IL1RN (interleukin 1 receptor antagonist)
- CEACAM5 (CEA cell adhesion molecule 5)
- MALL (mal, T cell differentiation protein like)
- SPARC (secreted protein acidic and cysteine rich)
- NEBL (nebulette)
- CLDN7 (claudin 7)
- CRYBG1 (crystallin beta-gamma domain containing 1)
- FCGBP (Fc gamma binding protein)
- HBB (hemoglobin subunit beta)
- CFD (complement factor D)
- PRSS3 (serine protease 3)
- PSCA (prostate stem cell antigen)
- LAMB3 (laminin subunit beta 3)
- KRT17 (keratin 17)
- FN1 (fibronectin 1)
- LAMA3 (laminin subunit alpha 3)
- FSCN1 (fascin actin-bundling protein 1)
- COL7A1 (collagen type VII alpha 1 chain)
- COL1A2 (collagen type I alpha 2 chain)
